PMC3259089-1757-2215-4-21.nxml--Down-regulated
Homo sapiens, Enrichr library Rummagene signatures

Study: PMC3259089
Set type: gene sets mined from supplementary tables of open-access papers
Resource: https://rummagene.com/

Labelled down (19):
- APOE (apolipoprotein E)
- CCL26 (C-C motif chemokine ligand 26)
- CD44 (CD44 molecule (IN blood group))
- CLCA1 (chloride channel accessory 1)
- DDIT4 (DNA damage inducible transcript 4)
- DDIT4L (DNA damage inducible transcript 4 like)
- GPC3 (glypican 3)
- IGF2 (insulin like growth factor 2)
- L1TD1 (LINE1 type transposase domain containing 1)
- LDHA (lactate dehydrogenase A)
- MAPK13 (mitogen-activated protein kinase 13)
- NINJ2 (ninjurin 2)
- RFTN1 (raftlin, lipid raft linker 1)
- RGS4 (regulator of G protein signaling 4)
- SCARF2 (scavenger receptor class F member 2)
- SOX21 (SRY-box transcription factor 21)
- SPOCK2 (SPARC (osteonectin), cwcv and kazal like domains proteoglycan 2)
- SPP1 (secreted phosphoprotein 1)
- THBS1 (thrombospondin 1)
